Organism: Homo sapiens
Source: ChEA3 tissue library, innate immunity
Content: genes co-expressed with the factor in samples of this tissue

Co-expressed genes (300):
RP11-498M14.1, CTD-2011G17.1, OR4K15, RP11-747E23.1, DSCR4, KRT18P54, RP11-22C8.1, SLC2AXP1, NMUR2, RP11-80F22.16, OR5BL1P, BNIP3P36, RP5-1125M8.3, GRAMD4P1, ZCCHC13, RP11-655G22.2, BX682235.1, GLUD1P9, LCE1D, OR2P1P, RP11-616M22.9, RP11-104C4.2, SLC22A12, RP11-548K12.12, OR2M1P,
RP11-478L17.1, RP11-25C15.1, NANOGP9, RP11-46D6.4, LCE1E, RP11-112L18.1, RP11-1037D22.1, OR13Z1P, SLC7A15P, OR8G7P, ELSPBP1, NEU2, EI24P3, RP11-368M16.10, RP11-321E2.6, RP4-593A12.1, AC140725.8, PRSS3P1, ACTR6P1, VN1R33P, PRAMEF25, RP11-107P7.6, GS1-383H3.6, LA16C-349E11.1, CYCSP25,
RP11-358N4.3, AC114755.3, TERF1P2, CICP9, AC130464.1, ST6GALNAC4P1, RP11-158O16.1, KRT83, RFPL4AP5, OR2T6, OR4A42P, RP11-227H4.1, OR6C6, RP11-448K10.1, RFX6, CTC-436K13.4, RP11-561N12.6, RP11-498M14.2, KRTAP10-8, RP11-468N14.10, TMEM174, CTD-2501O3.2, RP11-787D11.1, OR10A5, TIMM9P3,
LAMTOR3P1, GNAT1, PPP1R11P2, STARP1, OR2V1, POM121L8P, MAS1L, SPATA31E3P, UCMA, ZNF646P1, OR9K2, KRT18P27, RP11-336F14.1, RP11-405F3.2, KRT18P45, GK2, CSF2RBP1, CTD-2517O10.5, OR1M1, DPPA5P2, RP11-597A11.4, LIPF, B4GALNT2P1, SEC63P2, GLT6D1,
OR4A13P, CNN2P7, RP13-210D15.1, OR5AM1P, MED15P1, TRIM49B, RPL23AP41, KRT33A, SRGNP1, GEMIN2P2, RPL5P16, PRAMEF7, PRDX3P4, CRYZP2, ZNF317P1, AP1S2P1, HNRNPA1P17, ATP4B, PSMB11, SNRPCP9, HMGB1P25, RP11-119F7.6, NAT2, TEX47, OR11J2P,
RP11-65B23.3, RP11-552J9.12, PPP1R26P4, OR4C14P, GOLGA2P1, MTND6P8, RP11-463C14.1, RP11-497J7.1, USP17L22, RAF1P1, REG1A, TGM6, TCHHL1, AC010091.1, RP11-404E12.1, RP11-756P10.7, MTCO3P42, PAX7, RAC1P3, VN1R78P, MMP27, PPP1R2P10, RP11-317B7.2, KB-288A10.17, OR12D3,
RP11-69L16.6, OR51A7, LL22NC03-22A12.9, DIS3L2P1, CICP3, SLC22A6, RP11-536C10.26, SNRPCP18, FAM90A14, AGPS-DT, OR4L1, RP11-322N21.2, MAGEB6, OR13H1, RP11-231N9.1, MYOC, RP11-1081L13.5, GPHB5, RP11-483E23.9, RP11-156J23.1, RP11-521A24.1, RP11-788M5.3, EFL1P2, RNF19BPX, WBP2P1,
CST11, PKP4P1, RP11-436P7.2, TCEAL4P1, LRIT1, OR4A17P, SDR42E1P4, OR2T4, NANOGNBP1, KRTAP5-6, CRB3P1, KRT39, OR5M6P, KRTAP9-4, POTEG, MRPS35P2, TRAV11, CICP23, IGHVIII-2-1, OR1F12P, RP5-1087E8.2, RP1-253B10.1, RP11-638L3.2, PRAMEF15, SLC2A2,
GAGE12E, DCDC2C, RP11-278L15.4, NANOGNBP2, OR4C10P, AC110754.3, FSHB, RPS6P23, RP11-497J7.4, RPS7P2, TAAR5, ICE2P1, RP11-212J19.1, KRTAP12-2, RP11-109M19.4, OR5I1, RP11-529A4.16, LL0XNC01-220B11.1, AC099799.1, SDR42E1P2, OR4R2P, GABRA6, LL22NC03-123E1.5, AC002486.2, FSCB,
GSTA12P, RP11-498E11.2, NPAP1P7, RPL13AP, ACCSL, LMX1A, OR13C3, KRTAP10-11, OR51K1P, RNF10P1, OR10T2, RP11-115A15.4, MTATP6P3, FRG2B, TAAR2, ART1, CHCHD2P5, RP11-215I16.1, RPL39P31, MTCO1P31, KRTAP2-2, MTCO2P32, RP11-113D6.9, RP11-361M10.4, RP11-666A20.3,
PRSS44P, TRIM60P16, PRMT5P1, ASS1P4, RP11-810K23.7, RP11-472F21.1, OOSP1P2, RP11-277J24.1, CYCSP20, CTD-2347I17.1, RP4-724P12.2, PCNPP5, AC092646.2, MSANTD2P1, TEX38, SIGLEC30P, OR4A4P, MTND5P34, SLC9A3P2, EIF4EP4, RP11-328L11.1, KRTAP20-2, TMEM31, CTD-2287O16.3, RP11-285A15.1,
EIF4BP4, OSBPL9P3, RP11-49P4.7, TP53TG3B, TBC1D3P6, KRTAP6-1, MARK2P15, RP11-142I2.1, H2AC1, RP11-420L9.2, OR8K3, PRSS50, RP11-98L5.4, RP1-161C16.1, RPS3AP42, ILF2P1, OR14A2, ST6GALNAC2P1, AC009237.13, GPR148, MRPL57P1, EIF4BP1, AC112719.1, CCL1, RP11-552J9.11

Transcription factor: HOXD3 (homeobox D3)
